# ppm1g

Organism: Homo sapiens
Source: Harmonizome dataset GeneRIF Biological Term Annotations
Set type: biological term
Association: gene-biological term associations from literature-supported statements describing functions of genes
Measurement: association by literature curation

protein phosphatase, Mg2+/Mn2+ dependent, 1G. The protein encoded by this gene is a member of the PP2C family of Ser/Thr protein phosphatases. PP2C family members are known to be negative regulators of cell stress response pathways. This phosphatase is found to be responsible for the dephosphorylation of Pre-mRNA splicing factors, which is important for the formation of functional spliceosome. Studies of a similar gene in mice suggested a role of this phosphatase in regulating cell cycle progression. [provided by RefSeq, Apr 2010] (NCBI Entrez Gene Database, 5496)

Genes (8):
- ATM (ATM serine/threonine kinase)
- EIF4EBP1 (eukaryotic translation initiation factor 4E binding protein 1)
- PPM1A (protein phosphatase, Mg2+/Mn2+ dependent 1A)
- PPM1G (protein phosphatase, Mg2+/Mn2+ dependent 1G)
- STRAP (serine/threonine kinase receptor associated protein)
- TP53 (tumor protein p53)
- USP7 (ubiquitin specific peptidase 7)
- YBX1 (Y-box binding protein 1)
